Organism: Gallus gallus
Source: Gene Ontology annotations
Aspect: biological process
Evidence codes: IBA biological aspect of ancestor; IEA electronic annotation

Genes annotated directly (1):
- EXOSC10 (exosome component 10): involved in, IEA; IBA

Genes annotated directly: involved in, IBA (7):
- ERI1 (exoribonuclease 1)
- ERI2 (ERI1 exoribonuclease family member 2)
- ERI3 (ERI1 exoribonuclease family member 3)
- EXOSC1 (exosome component 1)
- EXOSC2 (exosome component 2)
- EXOSC3 (exosome component 3)
- EXOSC8 (exosome component 8)

GO term: exonucleolytic trimming to generate mature 3'-end of 5.8S rRNA from tricistronic rRNA transcript (SSU-rRNA, 5.8S rRNA, LSU-rRNA)
Exonucleolytic digestion of a pre-rRNA molecule to generate the mature 3'-end of a 5.8S rRNA molecule derived from an originally tricistronic pre-rRNA transcript that contained the Small Subunit (SSU) rRNA, the 5.8S rRNA, and the Large Subunit (LSU) rRNA in that order from 5' to 3' along the primary transcript.
Identifier: GO:0000467
Parent terms: is a rRNA 3'-end processing; part of maturation of 5.8S rRNA from tricistronic rRNA transcript (SSU-rRNA, 5.8S rRNA, LSU-rRNA)
